TRAPP complex
Bos taurus, Gene Ontology annotations

A large complex that acts as a tethering factor involved in transporting vesicles from the ER through the Golgi to the plasma membrane. A TRAPP (transport protein particle) complex has a core set of proteins which are joined by specific subunits depending on the cellular component where a given TRAPP complex is active.

Identifier: GO:0030008
Synonyms: transport protein particle; transport protein particle complex
Parent terms: is a vesicle tethering complex; is a intracellular protein-containing complex
Child terms with annotated genes: TRAPPI protein complex (1); TRAPPII protein complex (7); TRAPPIII protein complex (4)
Aspect: cellular component
Evidence codes: IBA biological aspect of ancestor; IEA electronic annotation; ISS sequence or structural similarity

Genes annotated directly (4):
- TRAPPC3L (trafficking protein particle complex subunit 3L): part of, IEA; IBA
- TRAPPC4 (trafficking protein particle complex subunit 4): part of, IEA; ISS; IBA
- TRAPPC6A (trafficking protein particle complex subunit 6A): part of, IBA
- TRAPPC6B (trafficking protein particle complex subunit 6B): part of, IBA

Genes annotated directly: part of, IEA (7):
TRAPPC1, TRAPPC10, TRAPPC11, TRAPPC3, TRAPPC5, TRAPPC8, TRAPPC9

Further genes annotated to more specific terms (4):
- TRAPPC2 (trafficking protein particle complex subunit 2)
- TRAPPC14 (trafficking protein particle complex subunit 14)
- TRAPPC13 (trafficking protein particle complex subunit 13)
- TRAPPC2L (trafficking protein particle complex subunit 2L)
